Relations of Homo sapiens VCF1 in curated interaction databases, through Pathway Commons

VCF1 interacts with MOV10 (BioGRID) [PMID 22658674]; NSFL1C (BioGRID) [PMID 26389662, 33961781]; NXF1 (BioGRID) [PMID 22658674]; PRKACA (IntAct) [PMID 32814053]; SERPINH1 (IntAct) [PMID 32814053]; TGFBR2 (IntAct) [PMID 32814053]; UBXN2B (IntAct/BioGRID) [PMID 26186194, 26389662, 28514442, 32296183, 33961781]; UBXN6 (IntAct/BioGRID) [PMID 26186194, 28514442, 33961781]; VCP (IntAct/BioGRID) [PMID 23443559, 25416956, 26496610, 28514442, 29599191, 32296183 and 3 more].